Organism: Mus musculus
Source: miEAA, GO Annotations indirect mature

microRNAs (9):
mmu-miR-509-5p, mmu-miR-1904, mmu-miR-541-5p, mmu-miR-1950, mmu-miR-3097-3p, mmu-miR-5119, mmu-miR-717, mmu-miR-544-3p, mmu-miR-3071-5p

microRNA set: Prp19 complex (GO:0000974)
